Compounds and their targets, Probes & Drugs
Organism: Homo sapiens

Thiomyristoyl: SIRT1 (biochemical pActivity 4.01); SIRT2 (biochemical pActivity 7.3)
BDBM50363780: SIRT1 (biochemical pActivity 4.21); SIRT2 (biochemical pActivity 4.4)
Meta-sirtinol: SIRT1 (biochemical pActivity 4.23); SIRT2 (biochemical pActivity 4.46); SIR2 (biochemical pActivity 4.14)
SALERMIDE: SIRT1 (biochemical pActivity 4.37); SIRT2 (biochemical pActivity 4.6); SIRT3 (biochemical pActivity 4.78)
Tenovin-6: SIRT1 (biochemical pActivity 4.48; cellular pActivity 4.0); SIRT2 (biochemical pActivity 4.78); SIRT3 (biochemical pActivity 4.12)
US9359293, TA: SIRT1 (biochemical pActivity 4.52)
Para-sirtinol: SIRT1 (biochemical pActivity 4.61); SIRT2 (biochemical pActivity 4.56); SIR2 (biochemical pActivity 4.48)
PD128787: SIRT1 (biochemical pActivity 4.92; cellular pActivity 4.6); SIRT3 (biochemical pActivity 4.36; cellular pActivity 6.78); SIRT2 (biochemical pActivity 7.32; cellular pActivity 7.32)
WAY-643018: SIRT1 (biochemical pActivity 5.0)
SIRT1-IN-4: SIRT1 (biochemical pActivity 5.0)
PD005750: SIRT1 (biochemical pActivity 5.16)
SRT 1460: SIRT1 (biochemical pActivity 5.16)
MC2184: SIRT1 (biochemical pActivity 5.28)
SIRT1-IN-3: SIRT1 (biochemical pActivity 5.38)
PD005751: SIRT1 (biochemical pActivity 5.8)
SIRT1-IN-2: SIRT1 (biochemical pActivity 5.8)
Z26395438: SIRT1 (biochemical pActivity 5.8)
Sirtuin-1 inhibitor 1: SIRT1 (biochemical pActivity 5.92)
AKK(thioAc)LM21: SIRT1 (biochemical pActivity 6.42); SIRT2 (biochemical pActivity 5.07); SIRT6 (inhibitor; biochemical pActivity 4.33)
SRT2183: SIRT1 (biochemical pActivity 6.44)
PD086083: SIRT1 (biochemical pActivity 6.55; cellular pActivity 6.75); HST2 (biochemical pActivity 5.89); SIRT2 (biochemical pActivity 5.56)
(R)-EX-527: SIRT1 (biochemical pActivity 6.5; cellular pActivity 5.89); SIRT2 (biochemical pActivity 5.06); SIRT3 (biochemical pActivity 4.54)
EX-527: SIRT1 (biochemical pActivity 6.8)
Inauhzin: SIRT1 (biochemical pActivity 7.0)
PD015708: SIRT1 (biochemical pActivity 7.2)
EX-527: SIRT1 (inhibitor; biochemical pActivity 6.56; drug target); SIRT2 (biochemical pActivity 4.5)
SIRT-IN-3: SIRT2 (biochemical pActivity 4.13); SIRT1 (biochemical pActivity 4.77)
JFD00244: SIRT2 (biochemical pActivity 4.25); MTOR (cellular pActivity 5.33)
PD197046: SIRT2 (biochemical pActivity 4.37)
B2: SIRT2 (biochemical pActivity 4.46); MTOR (cellular pActivity 4.68)
BDBM50363773: SIRT2 (biochemical pActivity 4.49); SIRT1 (biochemical pActivity 4.19)
PD197916: SIRT2 (biochemical pActivity 4.55)
PD180120: SIRT2 (biochemical pActivity 4.61); SIRT1 (biochemical pActivity 5.83)
BDBM50363782: SIRT2 (biochemical pActivity 4.67); SIRT1 (biochemical pActivity 4.4)
WAY-324205: SIRT2 (biochemical pActivity 4.73)
WAY-324197: SIRT2 (biochemical pActivity 4.73)
AK-7: SIRT2 (biochemical pActivity 4.81)
AK-1: SIRT2 (biochemical pActivity 4.9)
SIRT1-IN-1: SIRT2 (biochemical pActivity 4.94); SIRT1 (biochemical pActivity 6.14); RECQL (biochemical pActivity 5.15)
AC1LOJYQ: SIRT2 (biochemical pActivity 5.0)
